Organism: Xenopus tropicalis
Source: Gene Ontology annotations
Aspect: biological process
Evidence codes: IBA biological aspect of ancestor

Genes annotated directly (1):
- syk (spleen tyrosine kinase): involved in, IBA

GO term: neutrophil activation involved in immune response
The change in morphology and behavior of a neutrophil resulting from exposure to a cytokine, chemokine, cellular ligand, or soluble factor, leading to the initiation or perpetuation of an immune response.
Identifier: GO:0002283
Parent terms: is a myeloid cell activation involved in immune response; is a neutrophil activation
